# GOCC_CONE_PHOTORECEPTOR_OUTER_SEGMENT

Organism: Mus musculus
Source: MSigDB 2026.2.Mm, GO cellular component

cone photoreceptor outer segment

Members (11):
Gnat2 Gnb3 Gnb5 Gngt2 Guca1a Guca1b Rd3 Rgs9 Slc24a2 Slc24a4 Tmem237

Exact source: GO:0120199
